# Choroidal Neovascularization

Organism: Homo sapiens
Source: DisGeNET, all sources
Class: Pathologic Function

Score 0.3 or more (1):
- VEGFA (vascular endothelial growth factor A)

Score 0.1 to 0.3 (21):
TYMP, FGF2, FLT1, HGF, ICAM1, ITGAV, KDR, LEP, MMP2, MMP9, SERPINF1, AOC3, ADIPOQ, AGXT, ABCC6, HLA-A, CFI, TYR, FBLN5, XYLT1, XYLT2

Score below 0.1, mostly text-mined (9):
CFH, HTRA1, ARMS2, KLF5, EPAS1, HIF1A, PRPH2, COL18A1, PROK1

UMLS: C0600518
